Organism: Homo sapiens
Source: Enrichr library DisGeNET
Set type: genes associated with a disease
Resource: https://www.disgenet.org

Genes (33):
- ALAD (aminolevulinate dehydratase)
- BCL2 (BCL2 apoptosis regulator)
- BDNF (brain derived neurotrophic factor)
- CASP12 (caspase 12 (gene/pseudogene))
- COMT (catechol-O-methyltransferase)
- CRHR1 (corticotropin releasing hormone receptor 1)
- DRD2 (dopamine receptor D2)
- DRD3 (dopamine receptor D3)
- DYNLL2 (dynein light chain LC8-type 2)
- ERN1 (endoplasmic reticulum to nucleus signaling 1)
- GAD1 (glutamate decarboxylase 1)
- GAD2 (glutamate decarboxylase 2)
- GCK (glucokinase)
- GJA1 (gap junction protein alpha 1)
- HLA-DQB1 (major histocompatibility complex, class II, DQ beta 1)
- HSPA5 (heat shock protein family A (Hsp70) member 5)
- HTR2A (5-hydroxytryptamine receptor 2A)
- INS (insulin)
- LINC02210-CRHR1 (LINC02210-CRHR1 readthrough)
- MAOA (monoamine oxidase A)
- NDUFS4 (NADH:ubiquinone oxidoreductase subunit S4)
- NPY (neuropeptide Y)
- NR3C1 (nuclear receptor subfamily 3 group C member 1)
- OSR1 (odd-skipped related transcription factor 1)
- PAWR (pro-apoptotic WT1 regulator)
- PDE1A (phosphodiesterase 1A)
- PSMD9 (proteasome 26S subunit, non-ATPase 9)
- PTPN22 (protein tyrosine phosphatase non-receptor type 22)
- RGS2 (regulator of G protein signaling 2)
- SLC30A10 (solute carrier family 30 member 10)
- SLC30A8 (solute carrier family 30 member 8)
- SLC6A4 (solute carrier family 6 member 4)
- TPO (thyroid peroxidase)

Gene set: Generalized Anxiety Disorder
